Phenotype: premigratory neural crest
Species: Danio rerio
Database: ZFIN single-gene phenotypes, by affected structure or process
Description: Premigratory neural crest population that develops from the neural plate border. The cells of this group will undergo epithelial to mesenchymal transition and delaminate to produce the migratory neural crest.
Identifier: ZFA:0007083
Parent terms: is a neural crest
Child terms with annotated genes: premigratory neural crest cell (2)
Aspect: zebrafish anatomy

Genes whose perturbation gives this phenotype (1):
- foxd3 (forkhead box D3): (decreased distribution) foxd3<ct110aGt/+>; foxd3<ct110aRGt/+> ZDB-PUB-190322-17

Further genes annotated to more specific terms (2):
- prickle1b (prickle homolog 1b)
- polr1b (RNA polymerase I subunit B)
